Organism: Rattus norvegicus
Source: Alliance of Genome Resources disease annotations
Evidence codes: IEA electronic annotation

Associated genes (1):
- Phf6 (PHD finger protein 6): implicated via orthology, IEA based on PHF6 (Hsa), Phf6 (Mmu)

Disease: Borjeson-Forssman-Lehmann syndrome
An X-linked disease that is characterized by intellectual disability, truncal obesity, seizures, hypogonadism, developmental delay, distinctive facial features, tapered fingers and short toes and has material basis in X-linked recessive inheritance of mutations in the PHF6 gene.
Identifier: DOID:0050681
Synonyms: BFLS; BORJ; Borjeson syndrome; intellectual deficiency-epilepsy-endocrine disorders syndrome; mental deficiency, epilepsy and endocrine disorders; mental retardation, epilepsy, and endocrine disorder
Parent terms: is a syndromic X-linked intellectual disability; is a X-linked recessive disease; is a epilepsy; is a hypogonadism; is a syndrome; is a Growth Disorders; is a obesity
